Transcription factor: ETV6 (ETS variant transcription factor 6)
Species: Homo sapiens
Database: ChEA3 tissue library, muscle
Content: genes co-expressed with the factor in samples of this tissue

Co-expressed genes (300):
HIVEP1, FOXP1, KLF6, NFAT5, SLFNL1, VMP1, RP11-589M4.4, LPP, AK3P5, PRRC2C, BLZF2P, JAK3, LRRTM2, DMXL2, SUSD6, MAPK6P3, ERC1, AC016549.1, RP1-37M3.8, PARP8, NEBL, ZFC3H1, MXD1, NHSL2, AP000769.1,
RAB27A, PHLDB2, KMT2E, AFF4, GPR183, BMPR2, OCLM, CRISPLD2, GLIS3, BRAF, RGS1, KMT2A, RESF1, STON1, DGKH, FOSL2, IL4R, TTC21A, CEMIP2, PP2D1, DRC2, MCTP2, CBLB, BRD7P4, NFKBIZ,
FCF1P5, GNAQ, AC079753.4, PPP1R12A, PTTG1P1, SPATA13, LRCH1, RP11-274J7.3, PTPRJ, JMJD1C, ATXN2, NF1, MAP3K8, KLF7, PCSK7, KLHL42, SHOC1, GTSF1, ZSWIM6, RBMS2, RP11-486B10.4, IRAK3, CHD1, CYTIP, TNC,
NIPBL, MAML2, GCNT7, NABP1, CBL, CDK17, SREK1, TNFAIP3, CCDC6, AKT3, ADAMTS9, CMIP, PHF21A, GOLGB1, RSF1, GLP2R, SOCS3, RBPMS, PLEKHA3, ADAMTS4, TMTC2, AC092881.1, ZNF655, PAWR, AAK1,
PRKCB, ARAP2, PIK3AP1, PRICKLE2, RP11-30B1.1, FNDC3B, GCSAM, UGT1A7, LYN, NCKAP1L, FNBP1, NHS, KCTD10, NFKB1, RP11-473O4.1, TRAF5, TJP1, CEACAM3, CHD2, BRWD3, PIM1, RP11-2H8.4, GPR84, RP11-420A21.1, GPR132,
GPRC5A, RP11-117N2.2, RP11-631M6.3, EBLN2, AC124914.3, RP11-470B22.1, RP11-668G10.2, ZNF609, DMTF1, NAMPT, OR7E162P, RP1-179N16.3, SHROOM3, RP11-157L3.11, LCP2, MON2, RP11-43D4.2, SON, IRF1, RFX2, RP1-261D10.1, ARHGAP26, NOL4L, NOTCH2NLA, MTCYBP14,
MCL1, PIK3R5, RBMS1P1, RNF152, DENND3, SMCHD1, NSD3, CC2D2A, PLD1, GCNT1P3, SORL1, AKAP11, TNFSF8, GRIK3, CTNND1, HDC, SLC37A3, PLEK, CTD-2036J7.1, CDK12, RPS2P44, PIK3C2A, AKNA, PSMD10P1, TLR1,
SOX5, MAGI3, ZNF354B, CLEC5A, IL18R1, MAP1B, IFNW1, PTPRC, PPP1R15B, SESTD1, TSHZ2, GTF3AP2, PLEKHH2, HSPE1P28, DIP2C-AS1, BCL2A1, STON1-GTF2A1L, EIF4EP1, BMP2K, RP11-925D8.3, AQP9, RP11-792A8.3, MTND5P32, DUSP1, MTCYBP23,
MTCO2P5, PI15, PLET1, AGPAT4, BACH1, FDPSP3, SERINC5, AHI1, RP11-712L6.8, RP11-114M5.1, RP11-231N9.1, TMEM165, PRDM1, CSRP1, NPM1P30, RP11-330C7.3, CLEC4D, PRR14L, PROK2, ATXN7, SKIL, MPZL2, RPS20P31, RP1-168P16.3, RNF149,
RBMS1, MTCO3P23, PLSCR2, LYST, ITPR2, MTND3P12, S1PR3, FGD6, SLAMF1, TASOR2, ZNF292, CCNG1P1, NLRP3, ZNF415P1, OLR1, CHL1, CDH19, TCF7L2, CREB3L2, RP11-391L3.5, SENP1, NUMB, ACER3, MFHAS1, LIMK2,
PIAS1, RP3-415N12.1, LCP1, RNF217, RASA2, NUFIP2, IL33R, ZEB2, RAD17P2, RPGR, ACTG2, SMG1P3, TRAF3IP2, ARID2, ADGRE1, ZNF587B, EGR3, SLC41A2, MTND6P15, LILRB3, CD53, NECAB1, PRSS48, SBF2, CTC-527H23.1,
FARP2, CTTNBP2NL, CA13, KIAA0753, PTBP3, EFCAB13, MYSM1, AC005477.1, MARCHF1, TET2, ARL5AP2, QRFP, ISG20, IFNK, GPR141, ADAM8, PFN1P2, DOCK5, IL1RN, SIPA1L1, ENAH, LIPN, NCF2, ITSN1, GK
